GO term: glycerophospholipase activity
Species: Canis lupus familiaris
Database: Gene Ontology annotations
Description: Catalysis of the hydrolysis of a glycerophospholipid.
Identifier: GO:0004620
Synonyms: glycerophospholipid hydrolase activity
Parent terms: is a phospholipase activity
Child terms with annotated genes: A2-type glycerophospholipase activity (30); C-type glycerophospholipase activity (17); D-type glycerophospholipase activity (6); A1-type glycerophospholipase activity (29)
Aspect: molecular function
Evidence codes: IBA biological aspect of ancestor; IEA electronic annotation

Genes annotated directly (1):
- ABHD5 (abhydrolase domain containing 5, lysophosphatidic acid acyltransferase): enables, IBA

Genes annotated directly: enables, IEA (18):
LIPG SMPD2 PNPLA8 PLA2G3 PLA2G4D ABHD12 SMPD3 PLBD1 PLA2G4E PLA2G4F ABHD16B PLB1 PLA2G10 ABHD6 PLA2G4A PLA2G4B PLBD2 SMPD5

Genes annotated directly: enables, IBA; IEA (6):
ABHD16A DDHD1 DDHD2 LIPH LIPI SEC23IP

Further genes annotated to more specific terms (55):
- NAPEPLD (N-acyl phosphatidylethanolamine phospholipase D)
- ABHD4 (abhydrolase domain containing 4, N-acyl phospholipase B)
- A0A8I3N3D5
- LIPC (lipase C, hepatic type)
- PNLIPRP3 (pancreatic lipase related protein 3)
- PROCA1 (protein interacting with cyclin A1)
- PLCB1 (phospholipase C beta 1)
- PLCG1 (phospholipase C gamma 1)
- LPL (lipoprotein lipase)
- PNPLA2 (patatin like phospholipase domain containing 2)
- PLD6 (phospholipase D family member 6)
- PLCD1 (phospholipase C delta 1)
- PLCB2 (phospholipase C beta 2)
- PLA2G2C (phospholipase A2 group IIC)
- PLA2G2D (phospholipase A2 group IID)
- PLA2G1B (phospholipase A2 group IB)
- PLA1A (phospholipase A1 member A)
- PLAAT3 (phospholipase A and acyltransferase 3)
- PNPLA3 (patatin like phospholipase domain containing 3)
- PLA2G7 (phospholipase A2 group VII)
- PNPLA6 (patatin like phospholipase domain containing 6)
- PLCB4 (phospholipase C beta 4)
- PLAAT4 (phospholipase A and acyltransferase 4)
- PLCL1 (phospholipase C like 1 (inactive))
- PLCL2 (phospholipase C like 2)
- SMPD1 (sphingomyelin phosphodiesterase 1)
- PLAAT5 (phospholipase A and acyltransferase 5)
- PLA2G6 (phospholipase A2 group VI)
- PLCD3 (phospholipase C delta 3)
- ENPP2 (ectonucleotide pyrophosphatase/phosphodiesterase 2)
- LYPLA2 (lysophospholipase 2)
- PLD1 (phospholipase D1)
- GDPD3 (glycerophosphodiester phosphodiesterase domain containing 3)
- PLA2G12B (phospholipase A2 group XIIB)
- PLCB3 (phospholipase C beta 3)
- PRDX6 (peroxiredoxin 6)
- PLA2G5 (phospholipase A2 group V)
- GPLD1 (glycosylphosphatidylinositol specific phospholipase D1)
- PLA2G12A (phospholipase A2 group XIIA)
- CCR1 (chemokine (C-C motif) receptor 1)
- PLA2G2F (phospholipase A2 group IIF)
- PLCG2 (phospholipase C gamma 2)
- GDPD1 (glycerophosphodiester phosphodiesterase domain containing 1)
- PLCZ1 (phospholipase C zeta 1)
- PLCD4 (phospholipase C delta 4)
- PLCH2 (phospholipase C eta 2)
- ABHD12B (abhydrolase domain containing 12B)
- PNPLA7 (patatin like phospholipase domain containing 7)
- PLAAT1 (phospholipase A and acyltransferase 1)
- PLA2G15 (phospholipase A2 group XV)
- PLA2G2E (phospholipase A2 group IIE)
- PLCH1 (phospholipase C eta 1)
- PLD2 (phospholipase D2)
- ABHD3 (abhydrolase domain containing 3, phospholipase)
- PLCE1 (phospholipase C epsilon 1)
